# FOXD4 (forkhead box D4)

Organism: Homo sapiens
Source: ChEA3 tissue library, upper GI
Content: genes co-expressed with the factor in samples of this tissue

Co-expressed genes (300):
NTMT2, AC093899.3, AC104978.1, MTND5P23, NDUFB10P2, RPSAP22, MAP2K1P1, POLR3KP1, RP11-395N6.4, NUTF2P4, PPP1R11P2, FRG2DP, FXNP2, CATSPER4, RP11-410L14.1, DRD3, ADIPOR1P1, MTCO1P9, TIMCCP1, RP6-127F18.2, CDC27P1, CTD-2576D5.3, SEPTIN7P1, RP11-325L12.5, IL26,
IGKV2D-30, ATOH7, CRHR1, COX6CP16, RP11-18O15.1, SLC16A8, HLA-DQA2, RP11-370P15.1, RP13-225O21.5, AC092646.1, GARIN1B, CTBP2P6, TSPO2, RP3-347M6.3, MARK2P12, ALG1L3P, HSPE1P11, TOMM20P3, RP11-560L11.1, CTD-2544L4.1, CTD-2509G16.3, BNIP3P9, OR4C12, MT1P3, ZNF90P2,
RP11-802O23.4, TUBB8P8, RP11-248J23.7, RP11-757O6.7, AC007253.1, SNRPCP16, OR7E41P, COX6CP10, PCMTD1P1, DSTNP5, RP11-690I21.1, OR4C2P, YBX1P6, RP11-175E9.2, PRDX2P4, RP5-1142J19.2, CRYBB2, RP11-410C4.2, XRCC6P5, GAPDHP59, RP11-344N17.11, RP11-552J9.6, BNIP3P41, EIF3LP1, DEFB118,
GAPDHP29, RP1-290F12.3, TUBB8P11, AF146191.8, SNCB, CAV1, RANP6, ARTN, OR51B2, TEKTL1, AC073135.2, NECAB2, ACTBP2, AP000349.1, AP000349.2, DHDH, HMGA1P1, ACTG1P19, POTEF, ACTBP1, TUBB2BP1, TSSK6, CCT6A, RPL4P1, CGB5,
RP11-447H19.1, UBQLN4P1, IQCJ-SCHIP1, RP11-488L18.1, RP11-193H5.2, HNRNPA1P38, PSMD12P1, POTEKP, C4BPAP2, ACTB, AC112229.1, SNRPFP1, GJA3, EEF1A1P2, HNRNPA3P12, CHCHD2P2, CGB8, AGXT2, FSCN1, KRT9, RP11-235G24.2, RP11-415D17.1, HK2P1, GAPDHP21, HNRNPA1P11,
KRT8P18, HOXD9, HOXD13, RARRES2P4, SEPTIN7P5, CTC-512J14.7, CCT5, EIF5A, NOLC1, FAM53A, FIBCD1, CTD-2313D3.1, HSPD1P5, ULBP3, HNRNPA1P8, VAX2, SENP3-EIF4A1, XRCC6P2, AHCY, SAPCD2P1, ANXA2P1, AL021546.6, SPHK1, ACTG1P1, YBX1,
CCT5P2, OR2AT4, UCN2, KRT17P3, ACTG1P23, GAPDHP69, SSU72L2, ACTG1P15, RP11-244F12.1, SPANXC, PMS2P11, RPSAP76, APCDD1L, TSSK5P, RP11-989E6.13, GAPDHP67, ACTL8, UBE2SP1, KLK14, NUCLEOLIN, SETSIP, PSME2P2, TIGD3, RPS3AP50, EEF1A1P16,
NOP2, SSU72L5, CHCHD2P8, ACTG1P11, ACTG1P2, YWHAG, CCT3, YBX1P2, RP1-15D7.1, DNAJA1P3, RP11-320P11.1, CLEC1B, HMX1, SETP14, KRT8P13, PFN1, RP11-69M1.3, OR4G2P, RP11-597A11.3, RP11-33A14.3, AEN, PRNP, RPSAP42, KRT8P14, PXN,
EIF4A1P5, KRT18P3, HNRNPA1P35, ESPNL, GPC1, YWHAZP2, VAV2, MATN3, DDX21, RPL7AP57, RP11-500M8.7, PRPS1P2, NRG1, PRSS23, EIF4A1P10, MYBL2, CCDC187, HSPD1, AC005336.4, NEK2P4, HNRNPA1P64, GNRHR2P1, SLC9A3P2, RP11-630I5.1, KRT17P6,
CTB-60B18.15, HOXD11, RP11-61N20.3, EEF1A1P26, TNFRSF12A, GRAMD4P1, GAPDHP58, AC093106.6, YWHAZP4, ZMYND19P1, KHSRPP1, CDH3, KRT8P48, UTP4, SLC7A5, TLX1, EIF4H, ZNF572, KRT8P7, MCM7, AC097711.1, SRP9P1, SNX5P1, NME2P1, SPR,
GEMIN8P4, INHA, RP11-97F8.1, HSPA8P7, TPD52L2, GAPDHP65, TEX19, PLAC1, RP4-734P14.4, PKMP5, STIP1, RP11-390G14.1, NSUN2, AC139143.2, CTD-2135J3.4, EIF3B, ALX4, PPAN-P2RY11, RP11-262H14.5, AC002985.3, RP11-815J4.7, AC008280.3, NUP188, KLK6, IRAK1,
HNRNPA1P20, RP11-294C11.5, EIF4A1P4, ITGA6, SSTR5, COL17A1, SPANXN3, VOPP1, RP11-108O10.8, SCD, EIF4A1P7, KLK9, RP11-259P15.3, KRT8P8, ALG1L6P, ACTG1P4, ANXA8, RHOD, GAPDHP46, HNRNPA1P28, ARHGDIA, RP11-343C2.11, TNMD, RPL26P37, SH2D2A
